# visceral serosal pericardium

Organism: Mus musculus
Source: Alliance of Genome Resources curated wild-type expression
Aspect: anatomical structure

Genes expressed here (5):
- Ackr4 (atypical chemokine receptor 4): (TS28, knock-in reporter)
- Cxcl12 (C-X-C motif chemokine ligand 12): (TS27, immunohistochemistry) PMID:19462459; (TS28, immunohistochemistry) PMID:19462459
- Muc16 (mucin 16): (TS24, RNA in situ) PMID:18637025
- Sct (secretin): (TS24, RNA in situ) PMID:15661652; (TS24, immunohistochemistry) PMID:15661652
- Wt1 (WT1 transcription factor): (TS27, knock-in reporter) PMID:23139287

Identifier: EMAPA:19032
Parent terms: part of visceral pericardium; part of serosal pericardium
